positive regulation of peptidyl-serine phosphorylation of STAT protein (GO:0033141)
Homo sapiens, miEAA, GO Annotations indirect mature

microRNAs (91):
- hsa-let-7b-5p
- hsa-miR-122-5p
- hsa-miR-125a-3p
- hsa-miR-125a-5p
- hsa-miR-125b-5p
- hsa-miR-1288-5p
- hsa-miR-1306-5p
- hsa-miR-145-5p
- hsa-miR-1539
- hsa-miR-15a-5p
- hsa-miR-15b-5p
- hsa-miR-16-5p
- hsa-miR-181a-5p
- hsa-miR-181c-3p
- hsa-miR-191-3p
- hsa-miR-1972
- hsa-miR-199a-5p
- hsa-miR-199b-5p
- hsa-miR-216b-3p
- hsa-miR-223-3p
- hsa-miR-24-3p
- hsa-miR-26a-5p
- hsa-miR-26b-5p
- hsa-miR-27a-3p
- hsa-miR-29b-3p
- hsa-miR-30a-5p
- hsa-miR-30b-5p
- hsa-miR-30c-5p
- hsa-miR-30d-5p
- hsa-miR-30e-5p
- hsa-miR-3156-3p
- hsa-miR-3180-5p
- hsa-miR-330-5p
- hsa-miR-335-5p
- hsa-miR-346
- hsa-miR-34a-5p
- hsa-miR-3606-3p
- hsa-miR-3655
- hsa-miR-3919
- hsa-miR-3922-5p
- hsa-miR-3928-3p
- hsa-miR-3934-5p
- hsa-miR-409-3p
- hsa-miR-4279
- hsa-miR-4282
- hsa-miR-4286
- hsa-miR-4301
- hsa-miR-432-5p
- hsa-miR-4330
- hsa-miR-4454
- hsa-miR-4635
- hsa-miR-4645-5p
- hsa-miR-4650-5p
- hsa-miR-4673
- hsa-miR-4698
- hsa-miR-4708-3p
- hsa-miR-4711-3p
- hsa-miR-4756-3p
- hsa-miR-4757-5p
- hsa-miR-4768-5p
- hsa-miR-4772-3p
- hsa-miR-4786-5p
- hsa-miR-503-3p
- hsa-miR-510-5p
- hsa-miR-5100
- hsa-miR-513a-3p
- hsa-miR-513c-3p
- hsa-miR-5193
- hsa-miR-532-3p
- hsa-miR-548c-3p
- hsa-miR-5585-3p
- hsa-miR-603
- hsa-miR-607
- hsa-miR-6080
- hsa-miR-6081
- hsa-miR-624-5p
- hsa-miR-6502-3p
- hsa-miR-6505-5p
- hsa-miR-660-3p
- hsa-miR-6733-3p
- hsa-miR-6744-3p
- hsa-miR-6749-3p
- hsa-miR-6778-3p
- hsa-miR-6833-3p
- hsa-miR-6845-3p
- hsa-miR-6873-3p
- hsa-miR-7-5p
- hsa-miR-764
- hsa-miR-766-5p
- hsa-miR-8063
- hsa-miR-890
